free ubiquitin chain polymerization
Bos taurus, Gene Ontology annotations

The process of creating free ubiquitin chains, compounds composed of a large number of ubiquitin monomers. These chains are not conjugated to a protein.

Identifier: GO:0010994
Parent terms: is a protein polymerization; part of ubiquitin recycling
Aspect: biological process
Evidence codes: IEA electronic annotation; ISS sequence or structural similarity

Genes annotated directly (4):
- TRIM6 (tripartite motif containing 6): involved in, IEA
- UBE2C (ubiquitin conjugating enzyme E2 C): involved in, ISS
- TRIM32 (tripartite motif containing 32): involved in, IEA
- UBE2S (ubiquitin conjugating enzyme E2 S): involved in, ISS
